# Decreased circulating haptoglobin concentration

Organism: Homo sapiens
Source: Human Phenotype Ontology gene annotations

The concentration of haptoglobin in the blood circulation is below the lower limit of normal.

Genes with this phenotype in their diseases (16):
- ABCG8 (ATP binding cassette subfamily G member 8): sitosterolemia 1 (OMIM:210250, 1/1)
- ALDOA (aldolase, fructose-bisphosphate A): glycogen storage disease due to aldolase A deficiency (OMIM:611881, 1/1)
- C1GALT1C1 (C1GALT1 specific chaperone 1): hemolytic uremic syndrome, atypical, 8, with rhizomelic short stature (OMIM:301110, 1/1)
- CBLIF (cobalamin binding intrinsic factor): hereditary intrinsic factor deficiency (OMIM:261000, 1/1)
- GATA1 (GATA binding protein 1): Congenital erythropoietic porphyria (ORPHA:79277, occasional)
- KIF23 (kinesin family member 23): congenital dyserythropoietic anemia type 3 (OMIM:105600, 25/25)
- KLF1 (KLF transcription factor 1): anemia, congenital dyserythropoietic, type IVa (OMIM:613673, 1/1); congenital dyserythropoietic anemia type IVb (OMIM:620969, 7/7)
- PIGA (phosphatidylinositol glycan anchor biosynthesis class A): Paroxysmal nocturnal hemoglobinuria (ORPHA:447, frequent)
- PKLR (pyruvate kinase L/R): pyruvate kinase deficiency of red cells (OMIM:266200, 1/1)
- RHAG (Rh associated glycoprotein): Rh deficiency syndrome (ORPHA:71275, very frequent)
- RHCE (Rh blood group CcEe antigens): Rh deficiency syndrome (ORPHA:71275, very frequent)
- RHD (Rh blood group D antigen): Rh deficiency syndrome (ORPHA:71275, very frequent)
- SLC2A1 (solute carrier family 2 member 1): childhood onset GLUT1 deficiency syndrome 2 (OMIM:612126, 4/4)
- SLC4A1 (solute carrier family 4 member 1 (Diego blood group)): Southeast Asian ovalocytosis (ORPHA:98868, frequent)
- UROS (uroporphyrinogen III synthase): Congenital erythropoietic porphyria (ORPHA:79277, occasional)
- XK (X-linked Kx blood group antigen, Kell and VPS13A binding protein): XK-related neurodegenerative disease (OMIM:300842, 4/5)

Identifier: HP:0020181
Synonyms: Decreased haptoglobin concentration; Decreased haptoglobin level; Decreased haptoglobin level in blood; Reduced haptoglobin concentration; Reduced haptoglobin level; Reduced haptoglobin level in blood
Parent terms: is a Abnormal circulating haptoglobin concentration
